# XPNPEP2

Organism: Homo sapiens
Source: miEAA, miRTarBase mature

microRNAs (6):
- hsa-miR-885-3p
- hsa-miR-4502
- hsa-miR-1272
- hsa-miR-6804-5p
- hsa-miR-3682-3p
- hsa-miR-8069
